SHR3
Saccharomyces cerevisiae, YeastEnrichr library PPI Hubs BioGRID 2018

Set type: interaction partners of the named gene

Genes (82):
AGP1, AVT4, BAP2, BAP3, BFR1, BSD2, CAN1, CHS7, COS3, COS6, COS8, CREB3L1, CSG2, DIP5, EMC5, EMP24, ERG11, ERG25, ERV25, FET3, GAP1, GAS3, GNP1, GPI2, HAL5,
HIP1, HXT1, KEX2, LOA1, MAL31, MCH1, MMP1, NAB2, NAP1, ORM2, PHO86, PIS1, PMP1, PMP2, PMP3, PMT7, POM34, PPZ1, RPL13A, RPL2A, RPL4A, RPL7A, RPL8A, RPS17B, RPS6B,
RPS7A, RPS7B, SAC1, SAM3, SEC13, SEC23, SEC24, SEC31, SEC62, SHR3, SLF1, SND3, SOP4, SPC1, SRO9, SSA1, SSA2, SSB1, SUR2, SWP1, TAT2, TNA1, TPO1, TPO3, UGA4,
VMA16, WBP1, YHL042W, YHR140W, YJR015W, YMD8, YPC1
